Charcot-Marie-Tooth disease axonal type 2S
Mus musculus, Alliance of Genome Resources disease annotations

A Charcot-Marie-Tooth disease type 2 that has material basis in homozygous or compound heterozygous mutation in the IGHMBP2 gene on chromosome 11q13.

Identifier: DOID:0110171
Synonyms: autosomal recessive axonal Charcot-Marie-Tooth type 2S; CHARCOT-MARIE-TOOTH DISEASE, AXONAL, AUTOSOMAL RECESSIVE, TYPE 2S; Charcot-Marie-Tooth disease type 2S; Charcot-Marie-Tooth neuropathy, type 2S; CMT2S
Parent terms: is a Charcot-Marie-Tooth disease type 2; is a autosomal recessive disease
Evidence codes: IEA electronic annotation; TAS traceable author statement

Associated genes (1):
- Ighmbp2 (immunoglobulin mu DNA binding protein 2): implicated, TAS (Ighmbp2<em5Cx>) PMID:36413117; TAS (Ighmbp2<em1Cx>) PMID:36413117 | implicated via orthology, IEA based on HCS1 (Sce), IGHMBP2 (Hsa)
